# Micronuclei, Chromosome-Defective

Organism: Homo sapiens
Source: DisGeNET, all sources
Class: Cell Component

Score 0.3 or more (26):
APEX1 CDKN2A CYP1A1 CYP2E1 EPHX1 EPO ERCC4 GSTM1 GSTT1 H2AX HIF1A INS MGMT NFE2L2 PON1 PPP2R2A PPP2R5C PPP2R5E RAD51 SLC6A3 XPA XPC XRCC1 RASSF1 POLK
LNCRI

UMLS: C1449861
